Cell type: Natural killer T (NKT) cells, Thymic
Species: Mus musculus
Database: singleCellBase
Subtypes: Invariant nkt (inkt) precursors; INKT17 cells; INKT1 cells; INKT2 cells; Mature Natural killer T (NKT) cells
Papers: Thymic iNKT single cell analyses unmask the common developmental program of Mouse innate T cells
Tissue: Thymic

Markers, PMID 33288744 (3):
- Egr2 (early growth response 2)
- Sox4 (SRY (sex determining region Y)-box 4)
- Itm2a (integral membrane protein 2A)

Markers, PMID 33288744 (3):
- Ccr6 (C-C motif chemokine receptor 6)
- Rorc (RAR-related orphan receptor gamma)
- Zbtb16 (zinc finger and BTB domain containing 16)

Markers, PMID 33288744 (3):
Ifng Tbx21 Il2rb

Markers, PMID 33288744 (4):
- Cd4 (CD4 antigen)
- Gata3 (GATA binding protein 3)
- Il4 (interleukin 4)
- Zbtb16 (zinc finger and BTB domain containing 16)

Markers, PMID 33288744 (5):
- Zbtb16 (zinc finger and BTB domain containing 16)
- Cd24a (CD24a antigen)
- Mki67 (antigen identified by monoclonal antibody Ki 67)
- Rorc (RAR-related orphan receptor gamma)
- Tbx21 (T-box 21)
